Mycoplasmopsis fermentans: curated Gene Ontology annotations
Source: UniProt-GOA
Evidence codes: IPI physical interaction

protein binding (molecular function, GO:0005515)
- malP (ABC transporter substrate-binding protein PnrA-like domain-containing protein): enables, IPI with UniProtKB:P18428 PMID:15294986
